# dolichyl-phosphate-mannose-protein mannosyltransferase activity

Organism: Schizosaccharomyces pombe
Source: Gene Ontology annotations
Aspect: molecular function
Evidence codes: IBA biological aspect of ancestor; IEA electronic annotation; IMP mutant phenotype

Catalysis of the reaction: dolichyl phosphate D-mannose + protein = dolichyl phosphate + O-D-mannosylprotein.

Genes annotated directly (3):
- ogm1 (ER membrane protein O-mannosyltransferase Ogm1): enables, IMP (has input wsc1) PMID:15948957; IEA; IBA
- ogm4 (ER membrane O-mannosyltransferase Ogm4): enables, IEA; IBA
- ogm2 (protein O-mannosyltransferase Ogm2): enables, IMP (has input wsc1) PMID:15948957; IEA; IBA

Identifier: GO:0004169
Synonyms: dolichyl-phosphate-mannose-protein O-mannosyltransferase activity; protein O-mannosyltransferase activity
Parent terms: is a mannosyltransferase activity; is a catalytic activity, acting on a protein
